Organism: Mus musculus
Source: miEAA, GO Annotations indirect mature

microRNAs (9):
- mmu-miR-9-5p
- mmu-miR-362-5p
- mmu-miR-687
- mmu-miR-501-5p
- mmu-miR-1897-5p
- mmu-miR-27a-3p
- mmu-miR-541-5p
- mmu-miR-129-5p
- mmu-miR-378b

microRNA set: cardiocyte differentiation (GO:0035051)
